Disease: acrodermatitis enteropathica
Species: Rattus norvegicus
Database: Rat Genome Database disease ontology annotations
Description: A metal metabolism disorder characterized by dermatitis around bodily openings and the tips of fingers and toes, alopecia and diarrhea and has material basis in mutation in the SLC39A4 gene that encodes a zinc uptake protein and results in zinc deficiency.
Identifier: DOID:0050605
Synonyms: Acrodermatitis enteropathica zinc deficiency type; AEZ
Parent terms: is a acrodermatitis; is a metal metabolism disorder; is a Zinc Deficiency
Evidence codes: ISO sequence orthology; ISS sequence or structural similarity

Genes annotated directly (1):
- Slc39a4 (solute carrier family 39 member 4): ISO from OMIM; ISO from ClinVar PMID:12032886; ISO from CTD PMID:12068297; 2 more
